Organism: Mus musculus
Source: miEAA, miRBase Seed family mature

microRNAs (1):
- mmu-miR-7015-5p

microRNA set: CUGUGCA
